Organism: Rattus norvegicus
Source: Alliance of Genome Resources disease annotations
Evidence codes: IEA electronic annotation

Associated genes (2):
- Nr2e3 (nuclear receptor subfamily 2, group E, member 3): implicated via orthology, IEA based on Nr2e3 (Mmu)
- Nrl (neural retina leucine zipper): implicated via orthology, IEA based on Nrl (Mmu)

Disease: enhanced S-cone syndrome
A retinal disease that is characterized by early onset night blindness, hypersensitivity to blue light, and in some cases a more general retinal degeneration.
Identifier: DOID:0090059
Synonyms: clumped pigmentary retinal degeneration; ESCS; Favre hyaloideoretinal degeneration; Goldmann-Favre syndrome; retinoschisis with early hemeralopia
Parent terms: is a autosomal recessive disease; is a syndrome; is a retinal degeneration; is a Vision Disorders; is a Hereditary Eye Diseases
Child terms with annotated genes: enhanced S-cone syndrome 1 (1); enhanced S-cone syndrome 2 (1)
